mechanosensitive monoatomic cation channel activity
Sus scrofa, Gene Ontology annotations

Enables the transmembrane transfer of a monoatomic cation by a channel that opens in response to a mechanical stress.

Identifier: GO:0140135
Synonyms: mechanically-gated cation channel activity
Parent terms: is a monoatomic cation channel activity; is a mechanosensitive monoatomic ion channel activity
Child terms with annotated genes: mechanosensitive potassium channel activity (2)
Aspect: molecular function
Evidence codes: IBA biological aspect of ancestor; IEA electronic annotation

Genes annotated directly (3):
- PIEZO2 (piezo type mechanosensitive ion channel component 2): enables, IBA
- TMEM63B (transmembrane protein 63B): enables, IEA
- PIEZO1 (piezo type mechanosensitive ion channel component 1): enables, IBA; IEA

Further genes annotated to more specific terms (2):
- KCNK4 (potassium two pore domain channel subfamily K member 4)
- KCNK10 (potassium two pore domain channel subfamily K member 10)
